Organism: Mus musculus
Source: miEAA, TransmiR Transcription factors precursor

microRNAs (1):
mmu-mir-6236

microRNA set: Myo1c
